# GZMB+ T Cell Bile Duct Human

Organism: Homo sapiens
Source: Enrichr library CellMarker 2024
Set type: marker genes of a cell type
Resource: http://bio-bigdata.hrbmu.edu.cn/CellMarker/

Genes (11):
- LAIR2 (leukocyte associated immunoglobulin like receptor 2)
- IFNG (interferon gamma)
- CD8A (CD8 subunit alpha)
- GZMK (granzyme K)
- CD69 (CD69 molecule)
- GZMH (granzyme H)
- CD8B (CD8 subunit beta)
- LAG3 (lymphocyte activating 3)
- GZMB (granzyme B)
- GZMA (granzyme A)
- IL10RA (interleukin 10 receptor subunit alpha)
